dihydroorotase activity
Danio rerio, Gene Ontology annotations

Catalysis of the reaction: (S)-dihydroorotate + H2O = N-carbamoyl-L-aspartate + H+.

Identifier: GO:0004151
Parent terms: is a hydrolase activity, acting on carbon-nitrogen (but not peptide) bonds, in cyclic amides
Aspect: molecular function
Evidence codes: IBA biological aspect of ancestor; IEA electronic annotation

Genes annotated directly (1):
- cad (carbamoyl-phosphate synthetase 2, aspartate transcarbamylase, and dihydroorotase): enables, IEA; IBA
